# ZNF574 (zinc finger protein 574)

Organism: Homo sapiens
Source: ChEA3 tissue library, adipose
Content: genes co-expressed with the factor in samples of this tissue

Co-expressed genes (300):
PPP1R37, ASB6, CACTIN, CAPN15, EHMT2, PIAS4, NACC1, LRRC41, AP3D1, NELFA, IRF2BP1, GNB1L, TBL3, E4F1, PPP5C, MED26, DVL1, FOXK2, CSNK1G2, ALG12, ORAI1, RABEP2, ZNF787, FBXL19, TIGD5,
SAMD4B, TMEM201, DHX30, ARMC5, MBD3, ZNF771, ABHD16B, RBM10, SCAMP4, ATG9A, SBF1, ADRM1, RPUSD1, TM9SF1, PPP1R10, ASPSCR1, TONSL, SLC66A1, NCDN, HGS, DDA1, RRP1, ESS2, GATAD2A, GNA11,
AP2A1, DMAC2, FAAP100, AXIN1, TRMT61A, STRN4, DNAAF5, PIGQ, LMF1, SCAP, YIPF2, APBA3, CBX4, VPS18, PSD, RABL6, INTS1, TTLL12, MAPK12, OGFR, SPINDOC, LRWD1, SCRIB, FZR1, MRPL4,
CENPBD2P, LRRC47, PANK4, B3GAT3, CTDP1, PAK4, KLHL26, ZNF526, LLGL1, EDC4, SIX5, ARHGEF18, NUDT22, LRFN4, NCLN, STK11, RNH1, TMEM115, ZNF598, RNF126, TPGS1, LYPLA2, PLCB3, TECPR2, TMEM250,
DPH1, CIAO3, TRAPPC5, ZNF837, PGP, TRIM11, NOC2L, YIF1B, PTDSS2, MPG, TCF3, ARFRP1, PTRH1, SCYL1, ZNF579, BSG, ARHGAP39, RAB40C, KIAA2013, SAC3D1, POLRMT, ATP13A1, BOP1, ZMYND19, CLUH,
ATG4D, RUVBL2, ST3GAL2, NKIRAS2, MOCS3, STOML1, RPS15, PUF60, ZNF668, RNF40, MON1A, FAM53A, MYBBP1A, KLC2, THOP1, GATD1, DVL2, SMG9, ZNHIT2, CTU1, SPHK2, MTG2, DHX34, WDR24, DMWD,
TRAF7, CDK16, FBXL14, TUBGCP2, TSSC4, AARS2, PPAN, SLC27A4, FKRP, GPSM1, C19orf47, ZBTB45, ATAD3A, NR2F6, CEP170B, CTBP1, TMEM63B, RAB43, TXNRD2, PPP2R1A, FURIN, ZNF282, TNFRSF1A, COPE, GBF1,
DOHH, RBM42, WDR81, MAP2K2, EXOSC4, DHX37, MZT2A, IPO13, GRWD1, C8orf82, SLC39A3, ADCK5, ZNF628, NR1H2, PGAP6, SH3GL1, HPS6, SCAND1, GJD3, DGCR2, PANO1, CACFD1, PHRF1, WIZ, FARSA,
ABHD8, TRIOBP, SIRT6, TICAM1, CAPN10, B3GALT6, ZNF672, BTBD2, CPTP, SGTA, GTF3C1, DNASE1L2, TMEM161A, SLX9, SELENOO, PSMG3, BCAT2, LONP1, UBALD1, LMAN2, SIGMAR1, NOL6, GMEB2, SFXN5, MEX3D,
PFKL, PTCD1, PYCR3, ZNF205, HCFC1, ZNF768, SPSB2, SPATA2, TIMM13, OPLAH, YIF1A, MRM1, PPP6R1, CAVIN3, EVI5L, ATAD3B, GTPBP3, FBXL12, FBXW5, EHD1, MARK4, VPS51, CORO1B, ADAT3, PLEKHJ1,
BCAR1, DDX49, ATP13A2, GAK, TXLNA, CBX6, SLC41A1, AP5Z1, ALG3, IPO4, SIPA1L3, ELK1, ANKRD9, ANKS3, NUTF2, CDC34, HSPBP1, CHMP1A, ARMC6, CHLSN, ABCB8, RCE1, CCDC85B, CARM1, AP5S1,
MAZ, UBTD1, SLC4A2, URB1, IER5L, SEPTIN9, CTB-50L17.10, XYLT2, DUS3L, RPS6KA4, TSEN34, TCF25, MLST8, MED25, THAP4, DESI1, SLC38A7, SNPH, C1orf159, ATPAF2, FAM86DP, TOMM40, DNAJC5, PIP5K1C, AC002398.9
